# Squamous cell carcinoma of tonsil

Organism: Homo sapiens
Source: DisGeNET, all sources
Class: Neoplastic Process

Score below 0.1, mostly text-mined (30):
- CDKN2A (cyclin dependent kinase inhibitor 2A)
- EGFR (epidermal growth factor receptor)
- ANXA2 (annexin A2)
- CDKN3 (cyclin dependent kinase inhibitor 3)
- DDX5 (DEAD-box helicase 5)
- FANCD2 (FA complementation group D2)
- FGFR1 (fibroblast growth factor receptor 1)
- HGF (hepatocyte growth factor)
- HLA-A (major histocompatibility complex, class I, A)
- HLA-DRB1 (major histocompatibility complex, class II, DR beta 1)
- HLA-E (major histocompatibility complex, class I, E)
- KRAS (KRas proto-oncogene, GTPase)
- MET (MET proto-oncogene, receptor tyrosine kinase)
- MMP8 (matrix metallopeptidase 8)
- CD200 (CD200 molecule)
- SDC1 (syndecan 1)
- SLPI (secretory leukocyte peptidase inhibitor)
- TIMP1 (TIMP metallopeptidase inhibitor 1)
- TWIST1 (twist family bHLH transcription factor 1)
- VEGFA (vascular endothelial growth factor A)
- DICER1 (dicer 1, ribonuclease III)
- PDCD4 (programmed cell death 4)
- HIPK2 (homeodomain interacting protein kinase 2)
- CD274 (CD274 molecule)
- DGCR8 (DGCR8 microprocessor complex subunit)
- CD200R1 (CD200 receptor 1)
- MARVELD2 (MARVEL domain containing 2)
- MIR21 (microRNA 21)
- MIR499A (microRNA 499a)
- H3P10 (H3 histone pseudogene 10)

UMLS: C0280317
